Relations of Homo sapiens CEACAM5 in MSigDB transcription factor motif sets, through Pathway Commons

CEACAM5 has its expression controlled by MYC.